# regulation of dendrite development (GO:0050773)

Organism: Danio rerio
Source: FishEnrichr library GO Biological Process GeneRIF Predicted zscore
Set type: genes predicted for the term from their co-expression with genes already linked to it

Genes (76):
- abcc5 (ATP binding cassette subfamily C member 5)
- apc (APC regulator of WNT signaling pathway)
- appa (amyloid beta precursor protein a)
- appb (amyloid beta precursor protein b)
- arhgap1 (Rho GTPase activating protein 1)
- arnt2 (aryl hydrocarbon receptor nuclear translocator 2)
- ascl1b (achaete-scute family bHLH transcription factor 1b)
- asic4a (acid sensing ion channel subunit family member 4a)
- atp6v0cb (ATPase H+ transporting V0 subunit cb)
- atp6v1b2b (ATPase H+ transporting V1 subunit B2b)
- cacng2a (calcium voltage-gated channel auxiliary subunit gamma 2a)
- ccdc136b (coiled-coil domain containing 136b)
- cdk5r1b (cyclin dependent kinase 5, regulatory subunit 1b (p35))
- chd5 (chromodomain helicase DNA binding protein 5)
- chn1 (chimerin 1)
- clstn1 (calsyntenin 1)
- cntn1b (contactin 1b)
- cplx2a (complexin 2a)
- dixdc1a (DIX domain containing 1a)
- dkk3a (dickkopf WNT signaling pathway inhibitor 3a)
- dmxl2 (Dmx like 2)
- ebf3a (EBF transcription factor 3a)
- en2a (engrailed homeobox 2a)
- epha4a (eph receptor A4a)
- evx2 (even-skipped homeobox 2)
- ewsr1a (EWS RNA binding protein 1a)
- fez1 (fasciculation and elongation protein zeta 1 (zygin I))
- flot1a (flotillin 1a)
- gabrb2a (gamma-aminobutyric acid type A receptor subunit beta2a)
- gbx2 (gastrulation brain homeobox 2)
- get1 (guided entry of tail-anchored proteins factor 1)
- glra1 (glycine receptor, alpha 1)
- gphna (gephyrin a)
- id4 (inhibitor of DNA binding 4)
- inab (internexin neuronal intermediate filament protein, alpha b)
- isl1a (ISL LIM homeobox 1a)
- kctd12.1 (potassium channel tetramerization domain containing 12, tandem duplicate 1)
- kidins220b (kinase D interacting substrate 220b)
- kif3a (kinesin family member 3A)
- kif5aa (kinesin family member 5A, a)
- lurap1 (leucine rich adaptor protein 1)
- mab21l1 (mab-21-like 1)
- mapk8ip3 (mitogen-activated protein kinase 8 interacting protein 3)
- maptb (microtubule-associated protein tau b)
- msi2b (musashi RNA-binding protein 2b)
- ndrg4 (NDRG family member 4)
- nkx6-2 (NK6 homeobox 2)
- nr2f1a (nuclear receptor subfamily 2, group F, member 1a)
- nrp1a (neuropilin 1a)
- nsfa (N-ethylmaleimide-sensitive factor a)
- ntrk3a (neurotrophic tyrosine kinase, receptor, type 3a)
- olfm1a (olfactomedin 1a)
- olfm1b (olfactomedin 1b)
- otpa (orthopedia homeobox a)
- otpb (orthopedia homeobox b)
- otx2b (orthodenticle homeobox 2b)
- pak1 (p21 protein (Cdc42/Rac)-activated kinase 1)
- pou4f2 (POU class 4 homeobox 2)
- pth2 (parathyroid hormone 2)
- ptmaa (prothymosin alpha a)
- ptmab (prothymosin alpha b)
- scn8aa (sodium channel, voltage gated, type VIII, alpha subunit a)
- shha (sonic hedgehog signaling molecule a)
- shhb (sonic hedgehog signaling molecule b)
- shox (shox homeobox)
- slc17a7a (solute carrier family 17 member 7a)
- slc1a2b (solute carrier family 1 member 2b)
- slc6a5 (solute carrier family 6 member 5)
- snap25a (synaptosome associated protein 25a)
- stmn4 (stathmin-like 4)
- synj1 (synaptojanin 1)
- tcf7l2 (transcription factor 7 like 2)
- trim9 (tripartite motif containing 9)
- vamp2 (vesicle-associated membrane protein 2)
- vipas39 (VPS33B interacting protein, apical-basolateral polarity regulator, spe-39 homolog)
- zic2a (zic family member 2 (odd-paired homolog, Drosophila), a)
